Organism: Xenopus tropicalis
Source: Alliance of Genome Resources disease annotations
Evidence codes: IEA electronic annotation

Associated genes (1):
- pde6g (phosphodiesterase 6G): implicated via orthology, IEA based on PDE6G (Hsa)

Disease: retinitis pigmentosa 57
A retinitis pigmentosa that has material basis in mutation in the PDE6G gene on chromosome 17q25.3.
Identifier: DOID:0110407
Synonyms: PDE6G-RELATED DISORDERS; PDE6G retinitis pigmentosa; RP57
Parent terms: is a autosomal recessive disease; is a retinitis pigmentosa
